SLC1A5 (Homo sapiens): relations recorded in curated interaction databases

SLC1A5 interacts with ABCB6 (BioGRID) [PMID 31536960]; ABCB8 (IntAct/BioGRID) [PMID 28514442]; ACE2 (BioGRID) [PMID 36584595]; ACSL3 (BioGRID) [PMID 24981860]; ACSL4 (IntAct/BioGRID) [PMID 26496610]; ADGRG2 (HPRD) [PMID 15174051]; ADRA1B (HPRD) [PMID 15174051]; ADRB2 (BioGRID) [PMID 23798571]; AFDN (BioGRID) [PMID 34079125]; AFG3L2 (BioGRID) [PMID 24981860]; AGA (HPRD) [PMID 15174051]; AGR2 (BioGRID) [PMID 30575818]; AHSG (HPRD) [PMID 15174051]; ALB (IntAct/BioGRID/HPRD) [PMID 15174051]; ALG5 (IntAct/BioGRID) [PMID 28514442, 33961781]; AMPD3 (HPRD) [PMID 15174051]; ANKRD55 (BioGRID) [PMID 31620119]; ANPEP (BioGRID) [PMID 34709727]; AP1M1 (HPRD) [PMID 15174051]; AP4E1 (HPRD) [PMID 15174051]; APOA1 (HPRD) [PMID 15174051]; APOA2 (HPRD) [PMID 15174051]; APOA4 (HPRD) [PMID 15174051]; APOC1 (HPRD) [PMID 15174051]; APOC2 (HPRD) [PMID 15174051].
SLC1A5 interacts with APOC3 (HPRD) [PMID 15174051]; APOE (HPRD) [PMID 15174051]; APOL3 (IntAct/BioGRID) [PMID 32296183]; APOOL (BioGRID) [PMID 33961781]; APP (IntAct) [PMID 30664241]; ARF6 (BioGRID) [PMID 34079125, 35844135]; ARHGAP24 (BioGRID) [PMID 36168627]; ARL14 (BioGRID) [PMID 35844135]; ARL15 (BioGRID) [PMID 35844135]; ARL4C (BioGRID) [PMID 35844135]; ASXL1 (BioGRID) [PMID 32683582]; ATF1 (BioGRID) [PMID 25192599]; ATM (HPRD) [PMID 15174051]; ATP1A1 (BioGRID) [PMID 35681168]; ATP9A (IntAct/BioGRID) [PMID 28514442, 33961781]; ATXN3 (BioGRID) [PMID 30455355]; AXL (BioGRID) [PMID 35022314]; B3GAT1 (BioGRID) [PMID 34079125]; BBC3 (HPRD) [PMID 15174051]; BIRC3 (BioGRID) [PMID 30948266]; BMI1 (IntAct) [PMID 34316702]; C11orf52 (BioGRID) [PMID 34079125]; CABLES1 (HPRD) [PMID 15174051]; CALCOCO2 (BioGRID) [PMID 33545068]; CALD1 (BioGRID) [PMID 35271311].
SLC1A5 interacts with CAMTA1 (HPRD) [PMID 15174051]; CAND1 (IntAct/BioGRID) [PMID 21145461]; CANX (BioGRID) [PMID 35271311]; CAPZB (BioGRID) [PMID 35271311]; CAV1 (BioGRID) [PMID 34079125]; CCDC8 (BioGRID) [PMID 24711643]; CCNF (BioGRID) [PMID 36114006]; CD47 (IntAct/BioGRID) [PMID 28514442, 33961781]; CD81 (IntAct) [PMID 32900848]; CDC34 (BioGRID) [PMID 29564676]; CDC42 (BioGRID) [PMID 31871319]; CDC45 (HPRD) [PMID 15174051]; CDCP1 (HPRD) [PMID 15174051]; CDH1 (BioGRID) [PMID 25468996]; CDK7 (BioGRID) [PMID 36042349]; CEP44 (HPRD) [PMID 15174051]; CFB (HPRD) [PMID 15174051]; CFD (HPRD) [PMID 15174051]; CFH (HPRD) [PMID 15174051]; CFTR (IntAct) [PMID 36012204]; CHKB (HPRD) [PMID 15174051]; CIC (BioGRID) [PMID 29844126]; CLCA2 (HPRD) [PMID 15174051]; CLDN4 (BioGRID) [PMID 36237976]; CNOT1 (HPRD) [PMID 15174051].
SLC1A5 interacts with COQ8A (IntAct/BioGRID) [PMID 32707033]; COX15 (IntAct/BioGRID) [PMID 29128334]; COX8A (BioGRID) [PMID 34079125]; CRB1 (HPRD) [PMID 15174051]; CROT (HPRD) [PMID 15174051]; CST3 (HPRD) [PMID 15174051]; CTSL (HPRD) [PMID 15174051]; CUL3 (IntAct/BioGRID) [PMID 21145461, 35563538]; CUL7 (BioGRID) [PMID 24711643]; CXADR (BioGRID) [PMID 34079125]; CYB5R3 (BioGRID) [PMID 22939629]; DCD (HPRD) [PMID 15174051]; DDRGK1 (BioGRID) [PMID 32807901]; DDX3X (BioGRID) [PMID 34445801]; DERL1 (HPRD) [PMID 15174051]; DGKG (HPRD) [PMID 15174051]; DICER1 (HPRD) [PMID 15174051]; DIRAS3 (BioGRID) [PMID 34079125]; DMD (HPRD) [PMID 15174051]; DNAJC5 (BioGRID) [PMID 33957083]; DPP4 (BioGRID) [PMID 34709727]; DYRK1A (BioGRID) [PMID 30773093]; E2F1 (BIND) [PMID 12808131]; ECPAS (IntAct/BioGRID) [PMID 26496610]; ECT2 (BioGRID) [PMID 22990118].
SLC1A5 interacts with EGFR (BioGRID) [PMID 24797263]; EGLN3 (BioGRID) [PMID 26972000]; ELOVL5 (BioGRID) [PMID 34079125]; EP300 (BioGRID) [PMID 33742100]; EPHA3 (IntAct/BioGRID) [PMID 35384245]; EPHA4 (IntAct/BioGRID) [PMID 35384245]; EPHA5 (IntAct/BioGRID) [PMID 35384245]; EPHA7 (IntAct/BioGRID) [PMID 35384245]; ERGIC1 (BioGRID) [PMID 34079125]; ERVW-1 (HPRD) [PMID 12050356]; ESR2 (BioGRID) [PMID 29509190]; EZR (BioGRID) [PMID 34079125]; F2 (HPRD) [PMID 15174051]; F7 (HPRD) [PMID 15174051]; FAM20C (BioGRID) [PMID 32149426]; FBXO6 (BioGRID) [PMID 32409323]; FGA (HPRD) [PMID 15174051]; FGFR4 (IntAct/BioGRID) [PMID 35384245]; FLOT1 (BioGRID) [PMID 34079125]; FN1 (HPRD) [PMID 15174051]; FOXQ1 (IntAct/BioGRID) [PMID 35140242]; FSCN1 (BioGRID) [PMID 31298480]; FUS (BioGRID) [PMID 25192599]; GABBR1 (HPRD) [PMID 15174051]; GARIN5B (HPRD) [PMID 15174051].
SLC1A5 interacts with GCN1 (HPRD) [PMID 15174051]; GFAP (HPRD) [PMID 15174051]; GJA1 (BioGRID) [PMID 34079125]; GJC2 (HPRD) [PMID 15174051]; GJD3 (BioGRID) [PMID 34079125]; GNB1 (BioGRID) [PMID 35271311]; GPR89A (IntAct/BioGRID) [PMID 28514442, 33961781]; GPR89B (BioGRID) [PMID 28514442, 33961781]; GRAP2 (HPRD) [PMID 15174051]; GSN (HPRD) [PMID 15174051]; GSTK1 (IntAct) [PMID 17353931]; HACD2 (IntAct/BioGRID) [PMID 28514442, 33961781]; HGSNAT (BioGRID) [PMID 24981860]; HLA-B (IntAct) [PMID 17353931]; HP (HPRD) [PMID 15174051]; HPX (HPRD) [PMID 15174051]; HRAS (IntAct/BioGRID) [PMID 30194290, 30442766]; HSD17B7 (IntAct/BioGRID) [PMID 28514442]; IGDCC4 (HPRD) [PMID 15174051]; IGHG1 (HPRD) [PMID 15174051]; IGKC (HPRD) [PMID 15174051]; INSIG1 (BioGRID) [PMID 32322062]; ISG15 (IntAct) [PMID 26259872]; ITCH (BioGRID) [PMID 26508657]; ITGA2 (HPRD) [PMID 15174051].
SLC1A5 interacts with ITGB5 (HPRD) [PMID 15174051]; ITIH1 (HPRD) [PMID 15174051]; JARID2 (HPRD) [PMID 15174051]; JMJD4 (IntAct/BioGRID) [PMID 24981860]; JUN (IntAct) [PMID 25609649]; KCNK3 (IntAct) [PMID 36012204]; KCNMA1 (HPRD) [PMID 15174051]; KLK3 (HPRD) [PMID 15174051]; KPNA5 (IntAct) [PMID 25158218]; KRAS (IntAct/BioGRID) [PMID 30194290, 30442766, 30639242, 34079125]; KRT1 (HPRD) [PMID 15174051]; KRT10 (HPRD) [PMID 15174051]; KRT13 (HPRD) [PMID 15174051]; KRT14 (HPRD) [PMID 15174051]; KRT16 (HPRD) [PMID 15174051]; KRT5 (HPRD) [PMID 15174051]; KRT6A (HPRD) [PMID 15174051]; KRT6B (HPRD) [PMID 15174051]; KRT9 (HPRD) [PMID 15174051]; LAMP1 (IntAct/BioGRID) [PMID 29568061, 34079125]; LAMP2 (BioGRID) [PMID 34079125]; LAMP3 (BioGRID) [PMID 34079125]; LAMTOR1 (BioGRID) [PMID 34079125]; LAT (HPRD) [PMID 15174051]; LDB3 (HPRD) [PMID 15174051].
SLC1A5 interacts with LGALS3 (BioGRID) [PMID 24755837]; LGALS9 (BioGRID) [PMID 17353931]; LGR4 (BioGRID) [PMID 24639526]; LMAN1 (BioGRID) [PMID 34079125]; LMBR1L (BioGRID) [PMID 31073040]; LRRK2 (IntAct) [PMID 31046837]; LYN (BioGRID) [PMID 34079125]; MAP1B (BioGRID) [PMID 35777956]; MAP2K7 (IntAct/BioGRID) [PMID 32707033]; MAP3K1 (IntAct) [PMID 14743216]; MAPK6 (IntAct/BioGRID) [PMID 26972000]; MARCKS (BioGRID) [PMID 34079125]; MASTL (IntAct/BioGRID) [PMID 26496610]; MBOAT1 (IntAct/BioGRID) [PMID 26496610]; MCM2 (BioGRID) [PMID 25963833]; MCU (BioGRID) [PMID 22939629]; MIA2 (HPRD) [PMID 15174051]; MPC2 (BioGRID) [PMID 33961781]; MPDU1 (IntAct/BioGRID) [PMID 17353931]; MRPS35 (BioGRID) [PMID 22939629]; MTCH2 (IntAct/BioGRID) [PMID 28514442]; MYC (BioGRID) [PMID 29467282, 36424410]; MYL4 (HPRD) [PMID 15174051]; MYLK (IntAct/BioGRID) [PMID 32707033]; NAA40 (BioGRID) [PMID 33916271].
SLC1A5 interacts with NCDN (BioGRID) [PMID 28561026]; NCOA3 (HPRD) [PMID 15174051]; NEK6 (IntAct/BioGRID) [PMID 17353931]; NEK7 (IntAct/BioGRID) [PMID 32707033]; NFKB1 (IntAct) [PMID 25609649]; NLRC4 (HPRD) [PMID 15174051]; NPC1 (BioGRID) [PMID 33144569]; NPHS1 (HPRD) [PMID 15174051]; NR2C2 (BioGRID) [PMID 30463901]; NRAS (IntAct/BioGRID) [PMID 30194290, 30442766, 30639242]; NTRK1 (IntAct/BioGRID) [PMID 25921289, 35384245]; NTRK3 (IntAct/BioGRID) [PMID 35384245]; NUDCD1 (IntAct) [PMID 29021621]; NUDCD2 (BioGRID) [PMID 32665550]; OBSL1 (HPRD) [PMID 15174051]; OCLN (BioGRID) [PMID 34079125]; OR2T6 (HPRD) [PMID 15174051]; OR3A2 (HPRD) [PMID 15174051]; OR8D2 (HPRD) [PMID 15174051]; P2RY6 (IntAct/BioGRID) [PMID 30833792]; PALB2 (HPRD) [PMID 15174051]; PAXIP1 (BioGRID) [PMID 22990118]; PCDH1 (HPRD) [PMID 15174051]; PCED1B (HPRD) [PMID 15174051]; PDE4B (HPRD) [PMID 15174051].
SLC1A5 interacts with PDZRN4 (HPRD) [PMID 15174051]; PEG3 (HPRD) [PMID 15174051]; PF4V1 (HPRD) [PMID 15174051]; PHB1 (BioGRID) [PMID 27025967]; PHLPP1 (BioGRID) [PMID 33397691]; PINK1 (BioGRID) [PMID 31300519]; PLA2G4F (HPRD) [PMID 15174051]; PLAG1 (HPRD) [PMID 15174051]; PLEKHA4 (BioGRID) [PMID 31091453]; PLP1 (IntAct/BioGRID) [PMID 32296183]; PMAIP1 (BioGRID) [PMID 32913203]; PML (BioGRID) [PMID 34795231]; POU6F2 (HPRD) [PMID 15174051]; PPBP (HPRD) [PMID 15174051]; PRG4 (HPRD) [PMID 15174051]; PRKCZ (IntAct/BioGRID) [PMID 32707033]; PRSS3 (HPRD) [PMID 15174051]; PSEN1 (IntAct/BioGRID) [PMID 25959826]; PTPN3 (IntAct/BioGRID) [PMID 27432908, 27880917, 28675297]; PYCR2 (BioGRID) [PMID 35271311]; QTRT2 (HPRD) [PMID 15174051]; RAB11A (BioGRID) [PMID 34079125, 35271311, 37232246]; RAB25 (BioGRID) [PMID 37232246]; RAB2A (BioGRID) [PMID 34079125]; RAB35 (BioGRID) [PMID 34079125].
SLC1A5 interacts with RAB3B (BioGRID) [PMID 34079125]; RAB4A (BioGRID) [PMID 34079125, 37232246]; RAB5A (BioGRID) [PMID 34079125]; RAB5C (BioGRID) [PMID 34079125]; RAB9A (BioGRID) [PMID 34079125]; RAC1 (BioGRID) [PMID 31871319]; RAC2 (BioGRID) [PMID 31871319]; RAC3 (BioGRID) [PMID 31871319]; RAF1 (BioGRID) [PMID 36244648]; RANBP2 (HPRD) [PMID 15174051]; RANBP3 (HPRD) [PMID 15174051]; RBM39 (BioGRID) [PMID 28302793]; RBX1 (BioGRID) [PMID 30349055]; RC3H1 (BioGRID) [PMID 23663784]; RC3H2 (BioGRID) [PMID 23663784]; RDX (BioGRID) [PMID 34079125]; RECQL4 (BioGRID) [PMID 29229926]; RESF1 (HPRD) [PMID 15174051]; RHBDF2 (BioGRID) [PMID 31177093]; RHOA (BioGRID) [PMID 31871319]; RHOB (BioGRID) [PMID 31871319, 34079125]; RHOC (BioGRID) [PMID 31871319]; RHOD (BioGRID) [PMID 31871319]; RHOF (BioGRID) [PMID 31871319]; RHOG (BioGRID) [PMID 31871319].
SLC1A5 interacts with RHOH (BioGRID) [PMID 31871319]; RHOJ (BioGRID) [PMID 31871319]; RHOQ (BioGRID) [PMID 31871319]; RHOU (BioGRID) [PMID 31871319]; RHOV (BioGRID) [PMID 31871319]; RIN3 (IntAct/BioGRID) [PMID 32552912]; RLF (HPRD) [PMID 15174051]; RMC1 (IntAct/BioGRID) [PMID 33144569]; RND1 (BioGRID) [PMID 31871319]; RND2 (BioGRID) [PMID 31871319]; RND3 (BioGRID) [PMID 31871319]; RNF4 (BioGRID) [PMID 29180619]; RNF5 (IntAct) [PMID 25759021]; RPS6KA2 (BioGRID) [PMID 31678930]; RYBP (IntAct) [PMID 34316702]; RYR2 (HPRD) [PMID 15174051]; SACS (HPRD) [PMID 15174051]; SCAF1 (HPRD) [PMID 15174051]; SCN5A (HPRD) [PMID 15174051]; SDHAF2 (IntAct/BioGRID) [PMID 26496610]; SEC61B (HPRD) [PMID 15174051]; SEMA6C (HPRD) [PMID 15174051]; SERINC1 (IntAct/BioGRID) [PMID 28514442, 33961781]; SERPING1 (HPRD) [PMID 15174051]; SETX (HPRD) [PMID 15174051].
SLC1A5 interacts with SFXN1 (IntAct/BioGRID) [PMID 29568061]; SGO2 (HPRD) [PMID 15174051]; SH3BP5 (HPRD) [PMID 15174051]; SLA2 (HPRD) [PMID 15174051]; SLC15A3 (IntAct/BioGRID) [PMID 30833792]; SLC15A4 (IntAct) [PMID 32433612]; SLC1A4 (BioGRID) [PMID 35271311]; SLC25A13 (HPRD) [PMID 15174051]; SLC25A21-AS1 (BioGRID) [PMID 36717926]; SLC25A24 (IntAct/BioGRID) [PMID 28514442, 33961781]; SLC25A28 (IntAct/BioGRID) [PMID 30833792]; SLC25A46 (IntAct/BioGRID) [PMID 28514442, 33961781]; SLC9A6 (BioGRID) [PMID 33961781]; SLC9A8 (HPRD) [PMID 15174051]; SMAD5 (IntAct/BioGRID) [PMID 35140242]; SNX27 (BioGRID) [PMID 34315543]; SORBS3 (HPRD) [PMID 15174051]; SPAST (HPRD) [PMID 15174051]; SPATA31A7 (HPRD) [PMID 15174051]; SPPL3 (IntAct/BioGRID) [PMID 28514442, 33961781]; SPRTN (BioGRID) [PMID 33567341]; SPTLC1 (BioGRID) [PMID 24981860]; SRP9 (BioGRID) [PMID 35271311]; SRPRB (BioGRID) [PMID 24981860]; ST13 (HPRD) [PMID 15174051].
SLC1A5 interacts with STX4 (BioGRID) [PMID 34079125, 35271311]; STX7 (BioGRID) [PMID 34079125]; STYK1 (IntAct/BioGRID) [PMID 35384245]; SYNJ2BP (BioGRID) [PMID 31536960]; TAF1 (BIND) [PMID 12808131]; TBC1D17 (IntAct/HPRD) [PMID 16169070]; TES (BioGRID) [PMID 28378594]; TFCP2 (BioGRID) [PMID 31501420]; TGOLN2 (IntAct/BioGRID) [PMID 29568061]; THRAP3 (HPRD) [PMID 15174051]; TIAM1 (HPRD) [PMID 15174051]; TIPARP (BioGRID) [PMID 35439318]; TLN2 (HPRD) [PMID 15174051]; TM2D3 (IntAct/BioGRID) [PMID 28514442]; TMEM115 (HPRD) [PMID 15174051]; TMEM132A (IntAct/BioGRID) [PMID 26496610]; TMEM17 (IntAct/BioGRID) [PMID 26638075]; TMEM216 (IntAct/BioGRID) [PMID 26638075]; TMEM41B (BioGRID) [PMID 30352685]; TMEM63B (IntAct/BioGRID) [PMID 26496610]; TNFRSF1A (IntAct) [PMID 14743216]; TNFRSF1B (IntAct) [PMID 14743216]; TOP3B (BioGRID) [PMID 35748872]; TP53 (BioGRID) [PMID 32807901]; TRABD (BioGRID) [PMID 24981860].
SLC1A5 interacts with TRAPPC11 (HPRD) [PMID 15174051]; TRARG1 (BioGRID) [PMID 32296183]; TRIM14 (BioGRID) [PMID 29053956]; TRIM25 (BioGRID) [PMID 29117863]; TRIM6 (BioGRID) [PMID 36654781]; TRIM67 (BioGRID) [PMID 36215168]; TSC22D1 (HPRD) [PMID 15174051]; TTN (HPRD) [PMID 15174051]; TTPAL (HPRD) [PMID 15174051]; TTR (HPRD) [PMID 15174051]; TUBA1C (IntAct/BioGRID) [PMID 26496610]; UBE2O (BioGRID) [PMID 36273042]; UNC93B1 (IntAct/BioGRID) [PMID 30833792]; USP19 (IntAct/BioGRID) [PMID 19615732]; USP50 (IntAct/BioGRID) [PMID 19615732]; VAMP3 (BioGRID) [PMID 35271311]; VDAC1 (IntAct/BioGRID) [PMID 29128334]; VIRMA (BioGRID) [PMID 29507755]; VPS35 (BioGRID) [PMID 35271311]; WWOX (BioGRID) [PMID 30619736]; WWP1 (BioGRID) [PMID 29635000]; XRCC3 (IntAct/BioGRID) [PMID 26496610]; YAP1 (BioGRID) [PMID 31501420]; YIPF5 (IntAct/BioGRID) [PMID 26496610]; YWHAH (IntAct/BioGRID) [PMID 36931259].
SLC1A5 interacts with ZC3H7A (BioGRID) [PMID 30995489]; ZDHHC18 (IntAct/BioGRID) [PMID 28514442, 33961781]; ZDHHC5 (IntAct) [PMID 31402609]; ZFPL1 (BioGRID) [PMID 34079125]; ZNF232 (HPRD) [PMID 15174051]; ZNF292 (HPRD) [PMID 15174051]; ZNF598 (BioGRID) [PMID 28685749]; ZRANB1 (BioGRID) [PMID 35944360].